Organism: Mus musculus
Source: Gene Ontology annotations
Aspect: biological process
Evidence codes: IDA direct assay

Genes annotated directly (2):
- Entpd1 (ectonucleoside triphosphate diphosphohydrolase 1): acts upstream of or within, IDA PMID:11929769
- Entpd2 (ectonucleoside triphosphate diphosphohydrolase 2): acts upstream of or within, IDA PMID:11929769

Further genes annotated to more specific terms (64):
- Enpp1 (ectonucleotide pyrophosphatase/phosphodiesterase 1)
- Mpi (mannose phosphate isomerase)
- Pgk2 (phosphoglycerate kinase 2)
- Pfkfb4 (6-phosphofructo-2-kinase/fructose-2,6-biphosphatase 4)
- Gck (glucokinase)
- Foxk2 (forkhead box K2)
- Col6a1 (collagen, type VI, alpha 1)
- Yap1 (yes-associated protein 1)
- Ep300 (E1A binding protein p300)
- Gapdhs (glyceraldehyde-3-phosphate dehydrogenase, spermatogenic)
- Nudt18 (nudix hydrolase 18)
- Pgam2 (phosphoglycerate mutase 2)
- Ucp2 (uncoupling protein 2 (mitochondrial, proton carrier))
- Hspa12a (heat shock protein family A (Hsp70) member 12A)
- Gpi1 (glucose-6-phosphate isomerase 1)
- Khk (ketohexokinase)
- Bpgm (2,3-bisphosphoglycerate mutase)
- Nudt9 (nudix hydrolase 9)
- Aldoa (aldolase A, fructose-bisphosphate)
- Pfkfb3 (6-phosphofructo-2-kinase/fructose-2,6-biphosphatase 3)
- Gapdhrt2 (glyceraldehyde-3-phosphate dehydrogenase, retrotransposed 2)
- Galk1 (galactokinase 1)
- Gale (galactose-4-epimerase, UDP)
- Gpr87 (G protein-coupled receptor 87)
- Mfsd8 (major facilitator superfamily domain containing 8)
- Bcl2l13 (BCL2 like 13)
- Hkdc1 (hexokinase domain containing 1)
- Eno1 (enolase 1, alpha non-neuron)
- Aldoart2 (aldolase 1 A, retrogene 2)
- Entpd4 (ectonucleoside triphosphate diphosphohydrolase 4)
- Fabp1 (fatty acid binding protein 1, liver)
- Pgk1 (phosphoglycerate kinase 1)
- Eno2 (enolase 2, gamma neuronal)
- Ran (RAN, member RAS oncogene family)
- Xpo4 (exportin 4)
- Pfkfb2 (6-phosphofructo-2-kinase/fructose-2,6-biphosphatase 2)
- Gapdh (glyceraldehyde-3-phosphate dehydrogenase)
- Galt (galactose-1-phosphate uridyl transferase)
- Lipa (lipase A, lysosomal acid type)
- Mttp (microsomal triglyceride transfer protein)
- Aldob (aldolase B, fructose-bisphosphate)
- Pklr (pyruvate kinase liver and red blood cell)
- Hk1 (hexokinase 1)
- Eno4 (enolase 4)
- Aldoc (aldolase C, fructose-bisphosphate)
- Pfkp (phosphofructokinase, platelet)
- Pkm (pyruvate kinase, muscle)
- Pfkl (phosphofructokinase, liver, B-type)
- Nt5e (5' nucleotidase, ecto)
- Adpgk (ADP-dependent glucokinase)
- Pfkfb1 (6-phosphofructo-2-kinase/fructose-2,6-biphosphatase 1)
- Foxk1 (forkhead box K1)
- Pgam1 (phosphoglycerate mutase 1)
- Sirt6 (sirtuin 6)
- Tkfc (triokinase, FMN cyclase)
- Ampd3 (adenosine monophosphate deaminase 3)
- Tpi1 (triosephosphate isomerase 1)
- Eno3 (enolase 3, beta muscle)
- Hk3 (hexokinase 3)
- Pfkm (phosphofructokinase, muscle)
- Rasl2-9 (RAS-like, family 2, locus 9)
- Gapdhrt (glyceraldehyde-3-phosphate dehydrogenase, retrotransposed)
- Hk2 (hexokinase 2)
- Fkrp (fukutin related protein)

GO term: purine ribonucleoside diphosphate catabolic process
The chemical reactions and pathways resulting in the breakdown of purine ribonucleoside diphosphate, a compound consisting of a purine base linked to a ribose sugar esterified with diphosphate on the sugar.
Identifier: GO:0009181
Synonyms: purine ribonucleoside diphosphate breakdown; purine ribonucleoside diphosphate catabolism; purine ribonucleoside diphosphate degradation
Parent terms: is a purine nucleoside diphosphate catabolic process; is a purine ribonucleoside diphosphate metabolic process; is a ribonucleoside diphosphate catabolic process
Child terms with annotated genes: ADP catabolic process (63); GDP catabolic process (2)
